ABprapppp
Caenorhabditis elegans, WormBase anatomy annotations

embryonic cell

Identifier: WBbt:0006056
Parent terms: is a embryonic cell

Genes expressed here (7):
- cnd-1 (Neurogenic differentiation factor 1): WBPaper00031983
- egl-18 (Putative transcription factor egl-18): WBPaper00004833
- elt-6 (Transcription factor elt-6): WBPaper00040986; WBPaper00004833
- hcp-3 (Histone H3-like centromeric protein hcp-3): uncertain, WBPaper00005281
- hlh-2 (Helix-loop-helix protein hlh-2): WBPaper00002826
- nhr-2 (Nuclear hormone receptor family member nhr-2): uncertain, WBPaper00002779
- ten-1 (EGF-like domain-containing protein;Teneurin-1;Tox-GHH domain-containing protein): WBPaper00025239

Genes expressed here: WBPaper00040986 (22):
- C25D7.10 (TPT domain-containing protein)
- ceh-21 (Homeobox protein ceh-21)
- ceh-41 (Homeobox domain-containing protein)
- cep-1 (Transcription factor cep-1)
- dhhc-10 (Palmitoyltransferase)
- die-1 (C2H2-type domain-containing protein)
- dpl-1 (Transcription factor dpl-1)
- dsl-1 (Delta-like protein dsl-1)
- fkh-4 (Forkhead box protein fkh-4)
- lin-26 (Transcription factor lin-26)
- mir-57 (ncRNA)
- myrf-2 (Myelin regulatory factor homolog 2, N-terminal)
- nhr-25 (Nuclear hormone receptor family member nhr-25)
- nhr-49 (NR LBD domain-containing protein;Nuclear hormone receptor family member nhr-49)
- pax-3 (Paired box protein 3 homolog)
- pbrm-1 (Bromo domain-containing protein;HMG box domain-containing protein)
- R144.3 (C2H2-type domain-containing protein)
- rbm-26 (C3H1-type domain-containing protein;RRM domain-containing protein)
- saeg-2 (Suppressor of activated egl-4 protein 2)
- sma-9 (Transcription factor sma-9)
- sup-37 (C2H2-type domain-containing protein)
- zip-8 (bZIP transcription factor 8)
